Organism: Homo sapiens
Source: Probes & Drugs

Targets (6):
- HRH3 (histamine receptor H3): cellular pActivity 9.37
- CYP3A4 (cytochrome P450 family 3 subfamily A member 4): biochemical pActivity 6.33
- HRH4 (histamine receptor H4): cellular pActivity 8.96
- CYP1A2 (cytochrome P450 family 1 subfamily A member 2): biochemical pActivity 6.17
- CYP2C19 (cytochrome P450 family 2 subfamily C member 19): biochemical pActivity 8.07
- CYP2D6 (cytochrome P450 family 2 subfamily D member 6 (gene/pseudogene)): biochemical pActivity 6.17

Compound: PD089508
